Gene set: Abnormal Eyelid Morphology MP:0001340
Species: Mus musculus
Database: Enrichr library MGI Mammalian Phenotype Level 4 2024
Set type: genes associated with a phenotype
Resource: http://www.informatics.jax.org/

Genes (34):
- Sfn (stratifin)
- Ppp1r13l (protein phosphatase 1, regulatory subunit 13 like)
- Rxra (retinoid X receptor alpha)
- Tgfa (transforming growth factor alpha)
- Ntrk2 (neurotrophic tyrosine kinase, receptor, type 2)
- Epb41l1 (erythrocyte membrane protein band 4.1 like 1)
- Edaradd (EDAR associated via death domain)
- Tuft1 (tuftelin 1)
- Acvr2a (activin receptor IIA)
- Pdcd2 (programmed cell death 2)
- Lrrk1 (leucine-rich repeat kinase 1)
- Sirt1 (sirtuin 1)
- Cdo1 (cysteine dioxygenase 1, cytosolic)
- Txnl1 (thioredoxin-like 1)
- Hr (Hr, lysine demethylase and nuclear receptor corepressor)
- Meis2 (Meis homeobox 2)
- Otx2 (orthodenticle homeobox 2)
- Plau (plasminogen activator, urokinase)
- Egfr (epidermal growth factor receptor)
- Grip1 (glutamate receptor interacting protein 1)
- Cxcr4 (C-X-C motif chemokine receptor 4)
- Map3k1 (mitogen-activated protein kinase kinase kinase 1)
- Mitf (melanogenesis associated transcription factor)
- Rock1 (Rho-associated coiled-coil containing protein kinase 1)
- Duoxa2 (dual oxidase maturation factor 2)
- Rarg (retinoic acid receptor, gamma)
- Prickle1 (prickle planar cell polarity protein 1)
- Chuk (conserved helix-loop-helix ubiquitous kinase)
- Nxn (nucleoredoxin)
- Frem2 (Fras1 related extracellular matrix protein 2)
- Dsg1a (desmoglein 1 alpha)
- Nipbl (NIPBL cohesin loading factor)
- Sox11 (SRY (sex determining region Y)-box 11)
- Eda (ectodysplasin-A)
